Astrocytes, Entorhinal cortex
Homo sapiens, singleCellBase

Papers: A single-cell atlas of entorhinal cortex from individuals with Alzheimer's disease reveals cell-type-specific gene expression regulation
Tissue: Entorhinal cortex

Markers, PMID 31768052 (3):
ADGRV1 AQP4 SLC1A2
